Organism: Homo sapiens
Source: miEAA, NPInter precursor

microRNAs (4):
- hsa-mir-1301
- hsa-mir-29c
- hsa-mir-411
- hsa-mir-421

microRNA set: KMT2E
